# intracellular mRNA localization

Organism: Saccharomyces cerevisiae S288C
Source: Gene Ontology annotations
Aspect: biological process
Evidence codes: IBA biological aspect of ancestor; IDA direct assay; IMP mutant phenotype; IPI physical interaction

Any process in which mRNA is transported to, or maintained in, a specific location within the cell.

Genes annotated directly (18):
- BFR1 (Bfr1p): involved in, IMP (part of cellular response to glucose starvation) PMID:24424022; IBA
- COP1 (coatomer subunit alpha): involved in, IMP (has end location mitochondrion; has input OXA1) PMID:27068463
- HEK2 (Hek2p): involved in, IDA (has input ASH1) PMID:11867544; IMP PMID:11867544
- LOC1 (Loc1p): involved in, IMP PMID:11309412
- MPT5 (Mpt5p): involved in, IMP (has input ATP11; has target end location P-body) PMID:29297464
- MYO4 (myosin 4): involved in, IPI with ASH1 PMID:10212145; IMP PMID:11030653; IPI with IST2 PMID:11030653; IMP PMID:9219698; 1 more
- NAM7 (ATP-dependent RNA helicase NAM7): involved in, IMP PMID:16777600
- NUP60 (FG-nucleoporin NUP60): involved in, IMP PMID:21036941; IBA
- PUF3 (mRNA-binding protein PUF3): involved in, IMP PMID:18523582
- RUF20 (ncRNA): involved in, IDA (has input SEC4) PMID:29529031
- SEC26 (coatomer subunit beta): involved in, IMP (has end location mitochondrion; has input OXA1) PMID:27068463
- SEC27 (coatomer subunit beta'): involved in, IMP (has end location mitochondrion; has input OXA1) PMID:27068463
- SHE2 (She2p): acts upstream of or within, IMP PMID:41298462 | involved in, IDA PMID:11032818; IDA PMID:24056370; IMP (has input ASH1) PMID:28092367
- SHE3 (She3p): acts upstream of or within, IMP PMID:41298462 | involved in, IMP PMID:10212145; IMP (has input ASH1) PMID:28092367
- SHE4 (She4p): involved in, IMP PMID:11553699
- SPT4 (transcription elongation factor SPT4): involved in, IMP PMID:20713510
- SPT5 (transcription elongation factor SPT5): involved in, IMP PMID:20713510
- SSD1 (mRNA-binding translational repressor SSD1): involved in, IMP PMID:21339329; IDA PMID:31909711

Further genes annotated to more specific terms (2):
MIP6, PES4

Identifier: GO:0008298
Synonyms: establishment and maintenance of intracellular RNA localization; intracellular mRNA localisation; mRNA localization, intracellular
Parent terms: is a RNA localization
Child terms with annotated genes: mRNA localization resulting in post-transcriptional regulation of gene expression (2)
